microRNA set: Respiratory electron transport
Species: Homo sapiens
Database: miEAA, miRPathDB Reactome mature

microRNAs (11):
- hsa-miR-652-3p
- hsa-miR-615-3p
- hsa-miR-3146
- hsa-miR-760
- hsa-let-7e-5p
- hsa-miR-296-3p
- hsa-let-7a-5p
- hsa-miR-433-3p
- hsa-miR-100-5p
- hsa-miR-99a-5p
- hsa-miR-1180-3p
